# regulation of photomorphogenesis

Organism: Arabidopsis thaliana
Source: Gene Ontology annotations
Aspect: biological process
Evidence codes: IBA biological aspect of ancestor; IEA electronic annotation; IGI genetic interaction; IMP mutant phenotype; IPI physical interaction; TAS traceable author statement

Any process that modulates the rate or extent of photomorphogenesis.

Genes annotated directly (23):
- AT1G02330 (integrator complex subunit-like protein): acts upstream of or within, IGI with COP1 PMID:26714275
- AT2G16365 (F-box family protein): acts upstream of or within, IGI with HFR1, PIF4, HB-2 PMID:26839287 | involved in, IMP PMID:29263319; IEA; IBA
- AT4G31200 (SWAP (Suppressor-of-White-APricot)/surp RNA-binding domain-containing protein): involved in, IMP PMID:36282917
- AT4G34550 (F-box protein): involved in, IMP PMID:29263319; IEA; IBA
- AT5G06550 (transferring glycosyl group transferase): involved in, IMP PMID:22483719
- AT5G52660 (Homeodomain-like superfamily protein): involved in, IMP PMID:38481435
- AT5G63080 (2-oxoglutarate (2OG) and Fe(II)-dependent oxygenase superfamily protein): involved in, IMP PMID:22483719
- ATAF2 (NAC (No Apical Meristem) domain transcriptional regulator superfamily protein): involved in, IMP PMID:26493403
- CAM7 (calmodulin 7): acts upstream of or within, IMP PMID:18621945
- CIP4 (COP1-interacting protein 4): acts upstream of or within, IMP PMID:11226193
- COL3 (CONSTANS-like 3): acts upstream of or within, IMP PMID:16339850
- DRT111 (D111/G-patch domain-containing protein): involved in, IMP PMID:28760995; IMP PMID:36282917
- EID1 (F-box family protein): acts upstream of or within, IMP PMID:16412087 | involved in, IBA
- FUS9 (Ubiquitin-conjugating enzyme family protein): acts upstream of or within, IMP PMID:8038603
- HY5 (Basic-leucine zipper (bZIP) transcription factor family protein): acts upstream of or within, IMP PMID:18053005 | involved in, IBA
- HYH (HY5-homolog): involved in, IBA
- LCL1 (LHY/CCA1-like 1): involved in, IMP PMID:38481435
- PIL5 (phytochrome interacting factor 3-like 5): acts upstream of or within, TAS PMID:16359394
- RRC1 (RNA recognition motif (RRM)-containing protein): involved in, IMP PMID:36282917
- RVE8 (Homeodomain-like superfamily protein): involved in, IMP PMID:38481435
- UAP56a (DEAD/DEAH box RNA helicase family protein): involved in, IPI with COP1 PMID:35920787; IEA
- UAP56b (DEAD/DEAH box RNA helicase family protein): involved in, IPI with COP1 PMID:35920787; IEA
- XCT (XAP5 family protein): acts upstream of or within, IMP PMID:18515502

Further genes annotated to more specific terms (19):
AT4G33780, AT5G63440, BBX18, BBX19, BBX28, BZS1, COP8, CUL4, HDA15, MYB30, NF-YC1, NF-YC3, NF-YC4, NF-YC9, SHW1, SMP2, SPA1, STH, TCP2

Identifier: GO:0010099
Parent terms: is a regulation of post-embryonic development; is a regulation of response to red or far red light
Regulates: regulates photomorphogenesis
Child terms with annotated genes: negative regulation of photomorphogenesis (12); positive regulation of photomorphogenesis (8)
